# RAPADILINO syndrome ORPHA:3021

Organism: Homo sapiens
Source: Enrichr library Orphanet Augmented 2021
Set type: genes associated with a disease
Resource: http://www.orphadata.org/

Genes (101):
- ATAD3A (ATPase family AAA domain containing 3A)
- AURKB (aurora kinase B)
- BIRC5 (baculoviral IAP repeat containing 5)
- BOP1 (BOP1 ribosomal biogenesis factor)
- BUB1B (BUB1 mitotic checkpoint serine/threonine kinase B)
- C19orf48P (chromosome 19 open reading frame 48, pseudogene)
- CAD (carbamoyl-phosphate synthetase 2, aspartate transcarbamylase, and dihydroorotase)
- CBX2 (chromobox 2)
- CCNF (cyclin F)
- CDC20 (cell division cycle 20)
- CDC25A (cell division cycle 25A)
- CDC45 (cell division cycle 45)
- CDC6 (cell division cycle 6)
- CDCA5 (cell division cycle associated 5)
- CDCA8 (cell division cycle associated 8)
- CDT1 (chromatin licensing and DNA replication factor 1)
- CENPA (centromere protein A)
- CENPO (centromere protein O)
- CEP131 (centrosomal protein 131)
- CHAF1A (chromatin assembly factor 1 subunit A)
- CHTF18 (chromosome transmission fidelity factor 18)
- DDX12P (DEAD/H-box helicase 12, pseudogene)
- DHX37 (DEAH-box helicase 37)
- DNAAF5 (dynein axonemal assembly factor 5)
- DYNC2I2 (dynein 2 intermediate chain 2)
- E2F1 (E2F transcription factor 1)
- EIF3B (eukaryotic translation initiation factor 3 subunit B)
- ESPL1 (extra spindle pole bodies like 1, separase)
- FANCG (FA complementation group G)
- FASN (fatty acid synthase)
- FEN1 (flap structure-specific endonuclease 1)
- FOXM1 (forkhead box M1)
- H2AX (H2A.X variant histone)
- HASPIN (histone H3 associated protein kinase)
- HGH1 (HGH1 cochaperone)
- HROB (homologous recombination factor with OB-fold)
- ILF3 (interleukin enhancer binding factor 3)
- INCENP (inner centromere protein)
- IQGAP3 (IQ motif containing GTPase activating protein 3)
- KHSRP (KH-type splicing regulatory protein)
- KIF18B (kinesin family member 18B)
- KIF20A (kinesin family member 20A)
- KIF22 (kinesin family member 22)
- KIF2C (kinesin family member 2C)
- KIF4A (kinesin family member 4A)
- KIFC1 (kinesin family member C1)
- KLHL17 (kelch like family member 17)
- KREMEN2 (kringle containing transmembrane protein 2)
- LIG1 (DNA ligase 1)
- LMNB2 (lamin B2)
- LONP1 (lon peptidase 1, mitochondrial)
- LRRC45 (leucine rich repeat containing 45)
- MCM2 (minichromosome maintenance complex component 2)
- MCM4 (minichromosome maintenance complex component 4)
- MCM7 (minichromosome maintenance complex component 7)
- MYBBP1A (MYB binding protein 1a)
- MYBL2 (MYB proto-oncogene like 2)
- NCAPD2 (non-SMC condensin I complex subunit D2)
- NOC2L (NOC2 like nucleolar associated transcriptional repressor)
- ORC1 (origin recognition complex subunit 1)
- PFAS (phosphoribosylformylglycinamidine synthase)
- PKMYT1 (protein kinase, membrane associated tyrosine/threonine 1)
- PKN3 (protein kinase N3)
- PLK1 (polo like kinase 1)
- POC1A (POC1 centriolar protein A)
- POLD1 (DNA polymerase delta 1, catalytic subunit)
- POLE (DNA polymerase epsilon, catalytic subunit)
- PRC1 (protein regulator of cytokinesis 1)
- PTBP1 (polypyrimidine tract binding protein 1)
- RAC3 (Rac family small GTPase 3)
- RAD54L (RAD54 like)
- RECQL4 (RecQ like helicase 4)
- RNASEH2A (ribonuclease H2 subunit A)
- SAC3D1 (SAC3 domain containing 1)
- SAPCD2 (suppressor APC domain containing 2)
- SCRIB (scribble planar cell polarity protein)
- SLC25A10 (solute carrier family 25 member 10)
- SMPD4 (sphingomyelin phosphodiesterase 4)
- SPAG5 (sperm associated antigen 5)
- SPINDOC (spindlin interactor and repressor of chromatin binding)
- SSRP1 (structure specific recognition protein 1)
- TEDC2 (tubulin epsilon and delta complex 2)
- THOP1 (thimet oligopeptidase 1)
- TICRR (TOPBP1 interacting checkpoint and replication regulator)
- TIMELESS (timeless circadian regulator)
- TK1 (thymidine kinase 1)
- TMEM201 (transmembrane protein 201)
- TOMM40 (translocase of outer mitochondrial membrane 40)
- TONSL (tonsoku like, DNA repair protein)
- TPX2 (TPX2 microtubule nucleation factor)
- TRAIP (TRAF interacting protein)
- TRIM28 (tripartite motif containing 28)
- TROAP (trophinin associated protein)
- TTLL12 (tubulin tyrosine ligase like 12)
- UBE2S (ubiquitin conjugating enzyme E2 S)
- UHRF1 (ubiquitin like with PHD and ring finger domains 1)
- VARS1 (valyl-tRNA synthetase 1)
- WDR5 (WD repeat domain 5)
- ZMYND19 (zinc finger MYND-type containing 19)
- ZNF598 (zinc finger protein 598, E3 ubiquitin ligase)
- ZWINT (ZW10 interacting kinetochore protein)
